PPFIBP1
Homo sapiens, miEAA, miRTarBase mature

microRNAs (72):
hsa-miR-10a-5p, hsa-miR-10b-5p, hsa-miR-125b-2-3p, hsa-miR-1273h-5p, hsa-miR-1288-5p, hsa-miR-1468-3p, hsa-miR-149-3p, hsa-miR-155-5p, hsa-miR-196a-3p, hsa-miR-30b-3p, hsa-miR-30c-1-3p, hsa-miR-30c-2-3p, hsa-miR-3122, hsa-miR-3197, hsa-miR-335-5p, hsa-miR-339-5p, hsa-miR-340-3p, hsa-miR-3613-3p, hsa-miR-3689a-3p, hsa-miR-3689b-3p, hsa-miR-3689c, hsa-miR-371a-5p, hsa-miR-371b-5p, hsa-miR-372-5p, hsa-miR-373-5p,
hsa-miR-3913-5p, hsa-miR-3929, hsa-miR-3974, hsa-miR-4421, hsa-miR-4432, hsa-miR-4433a-3p, hsa-miR-4444, hsa-miR-4457, hsa-miR-4478, hsa-miR-450a-1-3p, hsa-miR-451b, hsa-miR-4649-3p, hsa-miR-4684-5p, hsa-miR-4696, hsa-miR-4728-5p, hsa-miR-4768-3p, hsa-miR-485-5p, hsa-miR-513b-5p, hsa-miR-548aj-5p, hsa-miR-548aw, hsa-miR-548c-3p, hsa-miR-548f-5p, hsa-miR-548g-5p, hsa-miR-548x-5p, hsa-miR-5699-3p,
hsa-miR-593-3p, hsa-miR-616-5p, hsa-miR-624-3p, hsa-miR-6501-3p, hsa-miR-6513-5p, hsa-miR-665, hsa-miR-6732-3p, hsa-miR-6765-5p, hsa-miR-6779-5p, hsa-miR-6780a-5p, hsa-miR-6785-5p, hsa-miR-6788-5p, hsa-miR-6799-5p, hsa-miR-6818-3p, hsa-miR-6827-3p, hsa-miR-6883-5p, hsa-miR-6884-5p, hsa-miR-6895-3p, hsa-miR-7106-5p, hsa-miR-7112-5p, hsa-miR-7160-5p, hsa-miR-887-5p
